SPTBN5 (Homo sapiens): relations recorded in MSigDB transcription factor motif sets

SPTBN5 has its expression controlled by SOX9; TCF3.